Gene set: Chronic arthritis
Species: Homo sapiens
Database: Enrichr library DisGeNET
Set type: genes associated with a disease
Resource: https://www.disgenet.org

Genes (22):
- AKIRIN2 (akirin 2)
- BANK1 (B cell scaffold protein with ankyrin repeats 1)
- CD80 (CD80 molecule)
- CD86 (CD86 molecule)
- CNTN2 (contactin 2)
- COMP (cartilage oligomeric matrix protein)
- CREBRF (CREB3 regulatory factor)
- CXCL1 (C-X-C motif chemokine ligand 1)
- CXCL13 (C-X-C motif chemokine ligand 13)
- DUSP1 (dual specificity phosphatase 1)
- GPI (glucose-6-phosphate isomerase)
- IGFBP3 (insulin like growth factor binding protein 3)
- IL10 (interleukin 10)
- IL1A (interleukin 1 alpha)
- IL1B (interleukin 1 beta)
- IL23A (interleukin 23 subunit alpha)
- LRBA (LPS responsive beige-like anchor protein)
- NFAT5 (nuclear factor of activated T cells 5)
- NR4A2 (nuclear receptor subfamily 4 group A member 2)
- PLD1 (phospholipase D1)
- TLR4 (toll like receptor 4)
- ZBTB7A (zinc finger and BTB domain containing 7A)
